NCIH2172
Homo sapiens, Harmonizome dataset CCLE Cell Line Gene Expression Profiles

disease: non-small cell lung cancer (Cell Line Ontology, CLO_0008061)

Set type: cell line
Association: gene-cell line associations by differential expression of gene across cell lines
Measurement: gene expression by microarray

High expression (483):
LOC400692, LOC100379224, BASP1-AS1, CHRDL2, H2BC1, MAP1LC3C, LOC645321, HEATR5A, LOC401324, ZNF304, CPLANE1, CENPQ, IPPK, TEX35, LOC100506999, BMP2, GNAL, PSG2, ECEL1, LINC00319, SALL3, SMC1B, ZNF331, EXO1, PTP4A1,
ZNF493, BRD7P3, ZNF582, ZNF568, ZNF222, PTGR2, ZNF781, IL15, FLJ30679, WFDC9, PDHA2, PCDHB3, SCIN, LINC00314, ZNF329, ZNF283, CHMP1B, SLC46A2, ZNF814, MYORG, ZNF497, ACTC1, CPS1, SCT, FUBP3,
TP53TG5, AKAP4, TTC23L, LOC100268168, CPS1-IT1, PSG3, LOC151760, CES1P1, CHML, CMA1, HAO2, MYADML2, FCN2, LINC03122, FSHB, TRAV39, STYX, SPAG16, GRIK1-AS1, ZNF404, PSG5, DNAJC25, LOC100631378, LOC100507630, FGF22,
DHRS7C, PATE1, LINC02907, YY1, ZNF2, YWHAB, ZNF45, EEIG2, LOC284788, FNDC7, ZNF626, LILRB5, MTARC1, OPN3, TRIML1, COPS9, ZNF542P, ZNF585B, ZNF528, MORF4L1, PCDHB13, TSPEAR-AS2, DEFB119, SLFNL1, PRND,
IRS1, LOC100505555, RS1, LOC100505715, PCDHA6, PSG11, CAAP1, ZFP30, IMPA2, SLC22A5, APOO, GREP1, FKBP3, FANCM, UBA3, ZDHHC11, ZNF350, CYP24A1, IQCN, LGSN, WWC2-AS2, PRB1, CT83, IGHV2-5, RTRAF,
OR4D1, PLAA, FBXO46, PSG1, C14orf180, SPTSSA, ZMAT1, EXOC3-AS1, SCARA5, PPP1R15B, NUDT19, AURKA, CDH10, PPP1R3F, FMN2, TLL1, CFAP52, FBXO40, GARIN6, CBLIF, IQGAP1, SNORA72, MFF, LOC100128653, SUCLG2,
SHANK1, IRGQ, TMEM72-AS1, TEX13A, ZNF208, G2E3, MPPE1, MMP12, ZNF234, ZNF765, SPDYA, CFAP100, UBA2, SLIRP, DIO2, FAM238C, HCCS, TEX101, ZNF529, ERH, ZNF677, ZNF257, WWC2, MAGI1-IT1, GARIN4,
LOC375196, PCDHB15, RLIM, PDE7B, TDRD9, KCNH1, C19orf18, TNXB, SARM1, CACNG7, POM121L9P, TSGA13, ELOVL3, ENPP7, LOC340107, ABCG2, AMDHD1, CACNA1S, IL3, SRGAP3-AS2, DMRTB1, HSPA2, SLC25A47, ADIG, LILRA4,
FAM186B, LOC100130452, LOC100131691, RP2, CIRBP-AS1, MATN3, TMEM184C, GRIK4, EIF2S1, SEMA6D, LOC100499194, MYLK3, CCL27, ATG14, TMF1, LRRC74A, MAFK, BAG5, EIF1B, FAM228A, VN1R1, LOC100133461, C11orf86, CPSF2, ZNF738,
ZBED1, CRTC3, LOC100506358, SMC2, PRM1, DYDC1, RNF212, SEMG2, IQCF4P, ZNF382, COL4A4, FLJ20712, ZNF260, TLK1, KTN1, KCNH5, DNAJC6, MAOB, DSPP, NFATC2, SPAG8, ZIK1, ALPI, KLK2, ZNF681,
CRB1, RPL14, RSPO3, INS, TAC1, TNP2, SAMD15, SUGT1P1, GOT1L1, SPATA31F2P, PDHA1, GALNT9, GAN, ZNF778, BTBD3, ZNF614, ZNF607, FGF10, MAGEB3, TM6SF2, MYO15A, PDCD6, CFAP53, COL12A1, MAPK1IP1L,
STGC3, FDX1, PC, XAGE3, DNER, VTN, ZNF587B, BPIFA2, TAF1, NUCKS1, EID3, MORF4L2, LOC100507419, SH2D4A, C1QTNF12, KLHL31, ZNF274, FAAP24, ZFR2, SMAD2, DLGAP5, PSG9, CCL21, SAP25, LOC100288123,
TDP2, ZNF540, ZNF876P, ZNF300P1, LOC100506870, IL17F, LOC221122, ANKRD33, PCDHA2, KSR1, KCTD15, VGLL3, NR4A3, C1QC, ZCCHC14, CD2AP, CMC4, SERPINA7, EIF4E, TRAPPC13, CLEC10A, H3C2, LINC00473, BBOF1, TTC33,
CARMIL3, LIN7C, ZNF776, GREM2, CCDC85C, RPL13AP17, APCS, WNT6, ZNF584, NPR1, TCIM, PGK2, EFCAB11, SLC25A43, MFAP3L, CYP4F8, CLDND2, CHRNA2, ALG13, NECAB2, DTD2, SYCP2, ANKRD60, PEBP4, CLBA1,
ZNF285, ZPBP, TOGARAM1, RAB3IL1, RAPSN, SOCS6, P4HA3, AHI1, EPM2AIP1, PLS3, EID2B, TAC4, BMP5, MRPL46, DNM1P46, HTR1E, ZNF347, PIK3C2B, RSPH6A, SLC25A24, PRB3, ITPR1, SMTNL1, SYCE2, SRP9,
NUP155, RNF2, PCNX4, GON7, MMP28, PCDH11X, ZNF410, PCDHA3, BOD1L1, CACNG8, MRPS5, CD36, COX7B2, AKR1C2, DROSHA, TRPC6, NEFH, GNAT3, SMCO1, HNRNPA0, ZNF573, ZNF468, SNORD8, CCN5, MRPL50,
XGY2, TSLIG3B, CIMIP6, FLJ31104, NQO2, LMX1B, ZNF835, SLC26A1, CRYGN, LMOD2, GOLPH3, NKX3-2, DACT2, SLC38A6, WHRN, UNKL, NCKAP1, LOC100506731, LOC648987, MORN1, TSSK4, LOC388882, INHA, IDI2, SLC7A10,
ZNF569, BTBD1, GAB4, ZNF850, LRIF1, LILRB3, KRT24, TOB1, ZNF90, MYBPC3, SLC25A27, EOGT, HOXD12, SLC51B, TIMM9, RDX, ZBTB35, TMEM132E, ZNRF4, QRICH2, LOC100506083, CYP4F22, SPACA3, ZNF541, PZP,
ZNF610, KCNK15, SANBR, DNAI1, LILRB2, COX5B, PAGE4, LOC284798, KYNU, ZNF563, POU3F4, PDE6A, LRTM2, SEC22C, ZNF256, PCBP3, RTL9, MYH8, SIK1, ZNF680, OR10H1, DPEP3, ZNF560, LINC00189, SLC16A4,
C15orf40, DLX4, TMEM267, NGB, GOLGA5, ELSPBP1, AKR1B1, ZNF506

Low expression (349):
RSAD1, PYCR2, RFNG, OOEP, RAD54L2, RPAP2, MOGS, UMOD, DBNL, LTB4R2, DCXR, GPS1, TWF2, IFT46, RNF13, PIDD1, LYPLA2, SMARCD2, CHID1, HEATR5B, POLR2J, DUS1L, EDF1, VSTM2L, PRKRA,
ARFRP1, SLC17A1, TRIM62, RNF123, RPL13A, GGA3, GMDS, AHDC1, CDK5RAP3, INPP5B, IP6K1, STK16, NECAP1, FAM131B, DCP1A, FHIT, APEH, SLITRK3, WDR88, DAZL, NDST3, SNX11, CRTAC1, BCL7B, MAN2B1,
CAPN6, DFFA, ASPSCR1, STRADA, NCKIPSD, DEFB124, MMS19, CMAS, IMMP2L, STRN, C3orf62, SUPT20H, SCAP, PRR14, CCDC51, ART4, CDK15, FKSG29, ATG16L2, NOXA1, ABRACL, RAB1B, PXK, ARHGEF2, GALNT7,
SLC39A11, BTBD8, RHOA, SLC45A3, LTAP1, HDAC3, TAGAP, ALKBH4, NOP2, SUPT6H, MRPL38, TLK2, ARFGAP2, ZNF747, STK11, SRPK3, LINC00163, PRKD2, PSMB10, TUSC2, WDR27, STX10, SPTBN5, UBALD2, NAPSA,
MANF, NTPCR, ADIPOR2, PCBP4, SLC68A1, PPP1R35, IL12B, PIK3R1, FKRP, PRR7, PHC3, ADCK2, ITFG2, HEXD, ZFY, FAM149B1, ZFYVE27, HSP90AB1, OAZ1, MAPKAPK3, PSPC1, PRDM6, LDB1, ASB2, IL34,
RNF126, BBC3, RASGEF1B, TMEM120B, OGFOD3, DNAJC19, TMEM232, FIG4, DLGAP1, SMARCC1, ATXN7L3, TMEM160, STX1A, B3GNT2, RAD17, RALGDS, NPRL2, TMCO6, TSC22D1-AS1, FLNB, NCDN, LOC100506827, CCDC146, MAT2A, SAMHD1,
CLK3, SH3BP1, TOMM40L, PPIA, ARRDC1, PIK3R2, SMPD2, CYP21A2, ZNF384, DGUOK, MOSPD3, SPOP, L3MBTL3, PRRT3, TDRD7, GAPDH, CYP4F2, SLC1A6, RBM5, PGPEP1, IL33, BCAT2, PRRC2B, MYL6B, TTTY12,
GNAI2, PPCDC, MPG, LHB, EML3, IP6K2, C2, NFE2L1, M6PR, R3HCC1L, AP1B1, RPL3, EPB41L4A-AS1, MECR, SLC12A9, MRPL10, PELI1, RIGI, PACRG, TMUB1, IFI27L2, TMEM200B, RBMXL1, BTF3P11, PRMT1,
SNAI3, METTL26, SEC24C, USP39, AKAP8L, RELT, LRP1B, HGS, RMND5B, BSN, PLEKHH3, ARHGEF3, ADCY3, PLEKHG1, LOC647323, BEND7, XYLT2, SLC25A39, IMPDH2, RGS10, ATP6V1F, IL36R, C2CD5, NSL1, PYGB,
RTCB, RHOT2, KNTC1, LRRC2, ZNF282, RNF8, VGLL4, PLEKHJ1, ZNF275, DNAJC18, CLHC1, SMUG1, SHFL, DNAJB1, PRMT2IP, MANBA, IDS, STOML2, NFE2L3, MADD, PI16, PFKFB4, SNORA68, MUC15, SLC25A1,
SLC25A26, ST6GALNAC6, BCR, TMEM129, TMEM198B, GLUD2, MIEN1, DHX30, PPIL2, PCDH20, SORCS1, CDKN2D, SWSAP1, MMP25, ARPC1B, OXLD1, INTS9, PLXNA3, MYNN, RPL22L1, POLDIP3, HPS6, CHD4, UFC1, PLEKHM2,
KCNMB2, SIN3B, TMEM179B, RPS14, FAM184A, ETV6, DYRK4, ARMH3, ROR2, QRICH1, DEDD, CRYGS, RDH12, ARAP1, PLK3, RAD51D, SCMH1, CSNK1D, ARVCF, LOC100507391, CRMP1, HCRT, GTF2F1, SESN2, BRSK1,
APLF, BID, ARHGDIA, KIF13B, CERS6, PGAP6, NDUFAF3, DGCR11, QARS, BIN3, FRMD5, CCDC32, SERGEF, ATG13, SNHG6, SH3PXD2B, NICN1, FKBP1A, SNORA61, GFRA2, CHMP6, ABHD11, BIK, FIS1, BTN3A1,
LINC00324, PSMD4, LRBA, ACTR3C, CRACR2A, HYAL2, PMAIP1, MLX, WFDC10B, ELP6, PIH1D1, CCDC9, SAMD12, PXYLP1, PPRC1, IGLV2-14, SIAH2, UBE2O, RACK1, L3MBTL2, TMEM235, TRMT2A, ACTR8, BAIAP2L2
